tRNA (cytidine(32)-2'-O-ribose)-methyltransferase activity
Nakaseomyces glabratus CBS 138, Gene Ontology annotations

Catalysis of the reaction: cytidine(32) in tRNA + S-adenosyl-L-methionine = 2'-O-methylcytidine(32) in tRNA + S-adenosyl-L-homocysteine + H+.

Identifier: GO:0106339
Synonyms: tRNA (cytidine 32-2'-O)-methyltransferase activity; tRNA (cytidine(32)-2'-O)-methyltransferase activity
Parent terms: is a tRNA (cytidine) methyltransferase activity
Aspect: molecular function
Evidence codes: IEA electronic annotation

Genes annotated directly (1):
- CAGL0H10252g: enables, IEA
